GO term: mannose-1-phosphate guanylyltransferase (GTP) activity
Species: Bos taurus
Database: Gene Ontology annotations
Description: Catalysis of the reaction: alpha-D-mannose 1-phosphate + GTP = diphosphate + GDP-alpha-D-mannose.
Identifier: GO:0004475
Synonyms: GTP:mannose-1-phosphate guanylyltransferase activity
Parent terms: is a guanylyltransferase activity
Aspect: molecular function
Evidence codes: IBA biological aspect of ancestor; IEA electronic annotation; ISS sequence or structural similarity

Genes annotated directly (1):
- GMPPB (GDP-mannose pyrophosphorylase B): enables, IEA; ISS; IBA
